Organism: Homo sapiens
Source: TransmiR v3, literature

Repressed microRNAs (4):
- hsa-mir-301b: HEK-293T;HEC-6, EMSA, ChIP, Luciferase reporter assay; PMID 31384392
- hsa-mir-130b: HEK-293T;HEC-6, EMSA, ChIP, Luciferase reporter assay; PMID 31384392
- hsa-mir-310b: HEK-293T;HEC-6, EMSA, ChIP, Luciferase reporter assay; PMID 31384392
- hsa-mir-130a: HEK-293T;HEC-6, EMSA, ChIP, Luciferase reporter assay; PMID 31384392

Transcription factor: BHLHE41 (basic helix-loop-helix family member e41)
